# Intermediate filaments Type III

Organism: Homo sapiens
Source: HGNC gene groups

Members (5):
DES GFAP PRPH SYNC VIM

Identifier: HGNC group 610
Parent terms: subgroup of Intermediate filaments
